# PMC11280316__F8

Organism: Homo sapiens
Source: Harmonizome dataset PFOCR Pathway Figure Associations 2024
Set type: pathway
Association: protein-pathway associations extracted from figures in published literature
Measurement: association by literature curation

Suggested schematic illustration of the mechanism by which crocin could induce cell survival and exert anti-oxidative and anti-inflammatory effects in stressed cardiomyocytes (Pathway Figure Optical Character Recognition, )

Genes (9):
- BAX (BCL2 associated X, apoptosis regulator)
- F3 (coagulation factor III, tissue factor)
- KEAP1 (kelch like ECH associated protein 1)
- MMD (monocyte to macrophage differentiation associated)
- MTOR (mechanistic target of rapamycin kinase)
- MYD88 (MYD88 innate immune signal transduction adaptor)
- NQO1 (NAD(P)H quinone dehydrogenase 1)
- PTEN (phosphatase and tensin homolog)
- TLR4 (toll like receptor 4)

Study: PMC11280316
Link: https://pfocr.wikipathways.org/figures/PMC11280316__F8.html
